# regulation of primitive erythrocyte differentiation

Organism: Homo sapiens
Source: Gene Ontology annotations
Aspect: biological process
Evidence codes: IEA electronic annotation

Any process that modulates the rate, frequency, or extent of primitive erythrocyte differentiation. Primitive erythrocyte differentiation occurs as part of the process of primitive hemopoiesis.

Genes annotated directly (1):
- KDM1A (lysine demethylase 1A): involved in, IEA

Identifier: GO:0010725
Synonyms: regulation of primitive erythropoeisis; regulation of primitive RBC differentiation; regulation of primitive red blood cell differentiation
Parent terms: is a regulation of erythrocyte differentiation
Regulates: regulates primitive erythrocyte differentiation
